Relations of Homo sapiens HMCN2 in curated interaction databases, through Pathway Commons

HMCN2 interacts with BRD2 (BioGRID) [PMID 31753913]; RECQL4 (BioGRID) [PMID 29229926]; RIGI (BioGRID) [PMID 32513696]; SRPK2 (BioGRID) [PMID 26167880].